microRNA set: MIPEP
Species: Homo sapiens
Database: miEAA, miRTarBase mature

microRNAs (1):
- hsa-let-7b-5p
